SP140L (SP140 like nuclear body protein)
Homo sapiens, ChEA3 tissue library, osteoblast

Content: genes co-expressed with the factor in samples of this tissue

Co-expressed genes (300):
LIG4 CCN2 ARMCX4 SELENOW ENTREP1 ZFHX2 STAT4 LRRC2 CAP2 RYR3 SLC36A1 MT-CYB TIGD7 UACA ABC14-864958H18.2 AKTIP PPM1B LYSMD4 TM7SF3 TRAF5 SORT1 MAP1LC3B ALDH5A1 RUBCN PPP2CB
RAB18 L3HYPDH CALML6 RHOJ ADAMTS14 SBDS PEA15 BBS7 ZFYVE21 NTN4 AVEN KCNK6 C2orf66 ZNF154 MYO6 ADAMTS7 MSRB3 REXO2 VAMP7 PON2 RNF6 RTN4 STK38L NPTN STK38
NT5C2 ATP10D SLC7A6 PALLD MAP3K7CL PPIC CH507-9B2.9 TOR1B CD58 BST1 TMEM175 PLEKHG2 ARMCX3 TAX1BP1 ERCC6 FARP1 PARVA FHL1 CEACAM19 MYL12A DLG1 IFFO1 BMP1 SLC35B3 ARHGAP9
SBDSP1 RNF146 LIMS2 CALD1 RP11-48B14.1 SLC37A3 ADCY10P1 ARHGEF16 ZNF320 ATP6V0A1 CPE DUSP8 TNFAIP1 RP11-927P21.5 MBP CDC42SE1 RNF121 FAM91A1 CALHM5 SH3BGRL RIMS1 ZNF582 CDKN2B ORMDL1 MT-ND5
RP11-419C5.2 ANKRD6 RP1-186E20.1 ROGDI PDHB MAPRE3 ZNF641 KIF3A STX12 SSH1 DAAM1 DGKA CTD-2331H12.5 ANKRD1 PADI1 EOGT ZNF605 RABGGTB MT-ND4L ETFDH VCL TMEM138 NAP1L3 NCOA7 ACAA1
SMARCA1 EMC2 LEPROTL1 GALNT10 EDIL3 WHR1 CCDC190 OSTM1 FYTTD1 MAN2A2 KRTAP5-2 SPAG7 CDH13 TMEM167A RGS4 RWDD4 PIGZ MAN2A1 LAT RWDD3 IZUMO4 RNFT1 C1orf52 ALS2CL DIPK1A
TAF13 ZNF561 TMEM267 COPZ2 MYL9 MT-ND6 PCDH10 CTLA4 RPL23P2 CTAGE1 SAMD9L EIF3J LATS2 DEGS1 DLGAP4 RP11-535M15.2 PDLIM5 UBE2F GPC4 NKAPL PEG3 KIAA1671 TGFB2 MAP4K5 DNAJB11
ZNF10 HIVEP1 ATP8B1 ZNF671 INHBA SIDT2 MOSPD2 THEM4 ACAD11 NOMO1 PREPL DPYSL3 CACNB4 RBMS2 RP11-154P18.2 SEC63 MYH3 ZNHIT6 GPR107 ANKFN1 RNF141 SNAP23 AC005077.14 KIAA1755 PCSK7
ASAP1 GOLGA6L5P C5orf24 DRD1 GPLD1 SPARC USP32P1 SPINT2 CSRP2 NDUFAF7 BTN2A3P ST6GAL1 TFG LONRF2 RP13-104F24.3 ARV1 RAB1A OAT NARS1 NEXN HKDC1 ZNF846 MYOZ2 SRP68P3 MICAL3
SDC2 OCIAD1 RP11-574K11.27 HAPLN1 HOATZ ATP6AP2 SACM1L CH17-258A22.4 ATL1 RAB5A SEPTIN5 BTBD19 RP13-104F24.1 TMEM217 CTD-2331H12.8 ZC3H7A DLD ACTA2 GARIN1B MEDAG IGFBP7 S100A1 INSYN1 RMDN3 RP11-15G8.1
ELAPOR2 ZNF271P JKAMP NRBP2 COX7A1 PGM3 IGLV5-52 CHST15 ZNF677 ARL6IP5 SPIN3 CYP2E1 MYL12B NEMF CCN1 PLEKHG4 UBA5 SDSL PPIEL SUPT7L NOMO3 FAM219B LAMA5 ZNF449 AHCYL2
LINC03124 BTRC AFAP1 HERC2P2 IPO13 SIPA1L1 POSTN HDIP1 LUZP2 RP11-114F3.5 UNC13A RP11-521C10.1 SEMA5B LGMN NAT1 ZNF419 ZFP69B ZDHHC17 ALDH4A1 GLUD1P3 PDLIM7 AC008746.5 SCN9A UPRT RP11-585F1.6
